Organism: Mus musculus
Source: MSigDB 2026.2.Mm, GO biological process

Members (1886):
Defb14, Ticam1, Pak1, Evpl, Mir374b, Dhx9, Nfkbib, Extl3, Acta2, Mir133a-2, Treml4, Nek7, Rab11fip5, Hadhb, Aup1, Usp5, Trf, Camk2a, Itgb8, Lamp2, Pld4, Rps6ka3, Tusc2, Wfdc12, Slc26a6,
Lrrc14, Igfbpl1, Cd6, Il17f, Ceacam20, Ccl24, Bcl2, Lyz3, Zdhhc1, Trav3-1, Ifna4, Cep63, Abi3, Hamp2, Nuggc, Tnfsf8, Gfi1, Grp, Stat2, Cldn3, Lyn, Aars2, Marchf5, Mir486, Nf2,
Bcl2l11, Gapdhrt2, Plscr4, Cd68, Gimap6, Cd96, Uap1, Ifnab, Hmgb2, Mir331, F2, Ifnar2, Eif2ak4, Defa22, Tlr12, Cmtm7, Prdx1, Defb7, Jak1, H60c, Tifab, Ppard, Ifna9, Smad6, Crebbp,
Mir10a, Ifitm6, Dhx15, Gzmc, Duox2, Irf7, Vamp3, Ttll12, Clpb, Ccl5, Clec4n, Cd207, Mlkl, Nlrp4b, Batf2, Lyar, Trim52, Fcgr1, Rnf220, Ptpn22, Cd37, Trim30a, Cd55, Mlh1, H2-K1,
Lyz1, Ccl17, Elmod2, Tspo, Prdx2, Tac1, Nectin4, Jun, Gsdmc3, Peli2, Ptafr, Akirin2, Hes1, Ido1, Sbp, Rps15a, Bax, Pmaip1, Cxcl16, Gsdmc4, Gbp6, Mir451a, Kctd9, Trav18, Ddb1,
Pten, Mapk8, Lrrc15, Arih2, Ap1s1, Defb19, Nlrp1b, Cyld, Bst2, Zp3r, Adgrb1, Fmo1, Srpx, Cmpk2, Cd36, Gm12185, Defa30, H2bc14, F2rl1, Shfl, Fos, Flt3, Rtp4, Defb6, Mir148a,
Rab20, Slc15a2, Tap2, Defa28, Nub1, Irak1, Ube2w, C1qbp, Otud4, Nexn, Mir499, Shc1, Foxp1, Trbv13-3, Itch, Fau, Smo, Mir431, Il23a, Zswim8, Nono, Nmi, Adam8, Zdhhc11, Otulin,
Mir30e, Defa27, Arg2, Igkv6-14, Inpp5d, Klri2, Psmb9, Mir181b-1, Defb39, Il4i1, Krt16, Usp17le, Ifna6, Gps2, Nectin2, Scgb1a1, Mir106b, Mir323, Gm13271, Mus81, Brcc3, Hc, Trim8, Cxcl13, Nlrc5,
Defa35, Mir147, Tlr6, Ecsit, Ifna15, Nlrp4c, Oprk1, Rnase2b, Gm5431, Rel, Cd24a, Clec7a, Cdk4, Abcd2, Sharpin, Muc5b, Vegfd, Ccl28, Ccr7, Fbxo3, Clec2d, Card9, Relb, Chuk, Hdac1,
Rab11fip2, Ighg3, Prg2, Prkra, Slamf9, Mmp2, Bcl3, Wfdc15a, Riok3, Adam17, Mir133a-1, Ccl1, Garin5a, Ywhag, AY761185, Iigp1, Ly96, Defb15, Defa17, Bpifb1, Igha, Exosc5, Trim60, 4930438A08Rik, Lyst,
Ctsg, Abca1, Mir181a-1, Dgkb, Gzmb, Smurf2, Tlr5, Stmn1, Egfr, Tnfrsf14, Csprs, Tmem120a, Vip, Tigar, Senp7, Batf3, Syt11, Wap, Vapb, Gm5849, Il4, Shmt2, Vav1, Rbms3, Clec4d,
Selenok, Wfdc2, Kif5b, Vwce, Lyg2, Nlrp3, Bak1, Pmp22, Ifitm2, Ncr1, Gch1, Aqp4, Trim59, Ifnl3, C4bp, Cgas, Tlr3, Pklr, Ang2, Seh1l, Il12rb1, S100a8, Phb2, Pdpk1, Rnaset2b,
Plaat3, Mir210, Defb18, Atp4b, Traf3ip2, Apol10a, Trim34a, Gnrh1, Dhx35, C1qtnf4, Pglyrp2, Ube2n, Cnr2, Cfl1, Pdcd4, Unc13b, Sbno2, Klrb1f, Ang4, Lyzl6, Il36g, Sirpa, Rbck1, Fam3d, Stx8,
Inava, Trim34b, Apobec3, Trav10n, Ins1, Prdx3, Mefv, Slfn9, Defa29, Map3k7, Ifi204, Ufd1, Rab29, Pck1, Acod1, Cdc73, Trdn, Nlrp1a, Usp29, Banf1, Epg5, Ncl, Cybc1, Firre, Tspan32,
Dtx4, Trim15, Calcoco2, Ass1, Slc46a2, N4bp1, Jchain, Mir301, Ddx21, Npc2, Trim68, Ifi27l2a, Nr1h4, Lrrfip2, Grb2, Adamts5, Batf, Kng1, Serpinb1a, Ffar2, Ptgfr, Hnmt, Casp7, Ppbp, Nlrx1,
Trim72, Rbx1, Setd2, Adipoq, Defb1, Samhd1, Gbp3, Optn, Lamp1, Ighg2c, Prpf8, Chrm2, Mcoln1, Spi1, Calm1, Cd160, Map2k7, Thrsp, Trim38, Rtn4, Rnaset2a, Nr4a1, Serinc5, Apol9b, Cd244a,
Mir17, Gbp4, Fpr2, Lrat, Wdr83, Arf6, Ccl22, Dicer1, Zdhhc3, Clps, Il1rl2, Or6a2, H2bc18, Cul3, Mmrn2, Apoa4, Pbld1, Malt1, Fgf15, Kyat1, Irf2, Naip1, Selenow, Hba-a1, Mapk11,
Defa25, Lrch4, Fv1, Ppl, Cd300lf, Cd14, Ppp1r15b, Il1b, Mir205, Gkn2, Znfx1, Il36rn, Ndufs4, Dtx3l, Lats2, Hyal3, Rnase12, Map2k3, Fbxl2, Trib1, Src, Tbxa2r, Adipor2, Rab1a, Cxcl12,
Nek9, Pim1, Ifit2, Ddx41, Bmp2, C1s1, Myo1c, Ifit3, Sprr2a3, Cps1, Cyp3a41a, Ift80, Defb38, Rnf185, Ifi44, Oas1h, E2f1, Trim41, Mtdh, Gsdma2, Ear10, Nmbr, Cep192, Defa40, Abr,
Upf1, Jak2, Zbp1, Mir700, Ccdc92, Ear6, Stx11, Was, Mir293, Brcc3dc, Ulbp1, Trim50, Hmgb1, Cul4a, Cx3cl1, Spsb3, Trav2, Mir184, Nedd4, Cyp2b10, Rnf125, Tomm70a, Bid, Mecom, Cdk19,
Cst11, Alpl, Rasgrp4, Atg10, Defb26, Parp1, Ptpn6, Slc22a4, Wipf1, Nbn, Defb8, Paf1, Herc6, Slfn2, Abhd8, Mirlet7g, Defb23, Lyset, Defb25, Gpatch3, Irf9, Nts, Gas2l3, Clec4a2, Tlr8,
Agbl5, Msrb1, Stap1, Ikbkg, Ppm1b, Igkj1, Dhx16, Zc3h12a, Defb5, Cdc42, Rab34, Laptm5, Zmpste24, Rbm14, Cd74, Ttc4, Lrp8, Mir155, Slc22a13, Tfeb, Usp20, Triml1, Defb2, Esr2, Atf3,
Trim58, Rnf39, Peli1, Ccdc80, Itgav, Trim21, Slc17a5, Il1a, Lyz2, Hspa1a, Psma2, Trim3, Tfap2a, Ptx3, Ifna12, Mir133b, Cd300a, Mir103-2, Ccl2, Gsdme, Cdc37, Klhl22, Ipo7, Ang5, Wfs1,
Stab2, Hexim1, Chmp5, Ptger3, Parg, C3, Serpinb9g, Mir18, Lyplal1, Trim10, Fosl2, Pla2g10, Gata1, Bank1, Vamp4, Adamts9, Mpo, C2, Nlrp4f, Camp, Cd274, Nfib, Ythdf3, Mir223, Ifi44l,
Eif2ak2, Drosha, Parp14, Usp7, Mir291b, Mir139, Il12rb2, Shpk, Defa39, Hmcn1, Akap1, Mir199a-2, Clec12b, Gm24787, Ncbp1, Susd4, Igkv2-137, Ddit4, Ighm, Mir224, Defa41, Ggt1, Slc30a8, Ncbp3, Il17ra,
Slx4, Akap8, Defa26, Exosc4, Mov10, Mir511, Ninj1, Nlrp4e, Dus2, Cd180, Erbin, Dapk3, Slc38a8, Ier3, Klri1, Inhca, Mir146b, Wfdc16, Trim40, Cd84, Acp5, C8g, Il31ra, AA467197, Nr1h3,
Mr1, Gm23054, Masp1, Adamts4, Trim56, Nfkbiz, Ccl27a, Mir29a, Mirlet7d, Syncrip, Mst1r, Gm12610, Ociad2, Wfdc21, Gpx1, Mir16-1, Fcgr2b, Sec14l1, Cyrib, Defa38, Polr3d, Klhl6, Mir181a-2, Tifa, Csnk1a1,
Mir106a, Epx, Mt2, Fer, Arf1, Raet1d, Nr1d1, Mir27a, Wfdc15b, Arg1, Ear14, Eppin, Fcer2a, Arl8b, Bpgm, Mir142, Enpp3, Mir350, Fmr1, Trav5-4, Cd209b, Plcg2, Ogt, Sprr2a1, Mef2c,
Lgals8, Ccl8, Evl, Scd1, Mndal, Trim6, Znrf4, Xiap, Mmp7, Adm, Trim11, Chil3, Adam15, Tnip3, Cd300e, Mir24-1, Stx4a, Kat2a, Plscr3, Mir345, Ccl26, Calm3, Rpl13a, Ube2f, Cybb,
Retnla, Rab2b, Nfe2l2, Hsf1, Oas3, Defb29, Prf1, Tspan6, Lgals9, Pld1, Naglu, Mir98, Mir7-2, C8a, Lrrc19, Sbpl, Coro1a, Wipi2, Gsdmd, Polr3g, Rbbp9, Nck1, Sfn, Pf4, Nt5c2,
Mul1, Ahr, Gstp1, Cxcl3, Gbp2, Alpk1, Trim7, Nlrp6, Cda, Litaf, Sfpq, Ifng, Ighg1, Mir215, Pum2, Nfkbil1, Zfp983, Aicda, Abcc9, Mir467d, Mir29b-1, Ccl20, Cd200, Aqp1, Tlr9,
Cav1, Fuca2, Ifngr1, Lsm5, Tab2, Abcc1, Steep1, Mir500, Oas1d, Lpo, Havcr1, Sash1, Reg3g, Sap30bp, Selenof, Kynu, Ddx3x, Mir1899, Kmo, Ssc5d, Glycam1, Plscr1, Pum1, Gm17416, Trim35,
Lgr4, Cxadr, Mettl3, Pck2, Mark4, Rnf135, Ubr4, St13, Calr, Mir409, Ear1, Pspc1, Trav21-dv12, Srebf1, Lta, Cnr1, Tab1, C7, Cxcl15, Trim25, Rbpj, Nmb, Mir20a, Stat5b, Ighg2b,
Ccl19, Jagn1, Casp4, Rarres2, Mir15b, Eif2ak3, Serpinb9d, Mir122, Itln1, Stmp1, Mir7b, Ifi207, Mir194-1, Fgf10, Arrb2, Actr2, Ythdf2, Krt8, Defb41, Agbl4, Fgb, Gtf2f1, Mir425, Sh2d1a, Rac1,
Stk3, Cd80, Mir30d, Wfdc18, Zdhhc5, Map2k6, Cebpe, Nfkb2, Mir150, Tnip2, Vtcn1, H60b, Ifi203, Zc3hav1, Mir421, Mir16-2, Mir30c-1, Sp100, Rnf26, Rnase9, Pla2g1b, Mir23b, Esr1, Alad, Tmeff1,
Rnf34, Lao1, Casp1, Ilrun, Oas2, Mir501, Cyp3a25, Tab3, Ifna5, Abl1, Gpr108, Trim39, Irf8, Trav8d-2, Rnf5, Actg1, Bpifa1, Rnf213, Mpeg1, Unc13d, Gsk3a, Tlr7, Apoe, Rgs1, Pml,
Cd2, Adcy7, Ces1g, H2bc3, U90926, Sp110, Enpp1, Hras, Lilrb4a, Ccl9, Klrh1, Prkce, Git1, Trim28, Ccl11, Defb40, Ncf2, Tent5a, Gsdmc, Tmco1, Tlr11, Cxcl2, Cptp, Pou2f2, Xpr1,
Slc9a9, Gbp8, Mir29b-2, Reg3a, Clec4e, Tbx21, Ifnk, Phb1, S100a9, Mapkapk2, Mir144, Mir192, Ccdc47, Uba7, Rnase13, Fbxo38, Ly6g6c, Rnf26rt, Defb12, Trim63, Mir194-2, Lpl, Ifi214, Trim12a, Car3,
Lag3, Nos3, Atat1, Vps26b, Klrb1c, Ppp6c, Pde12, Fabp4, Spon2, Il17a, Tnfaip8, Retnlb, Ang, Ddx39a, Klrk1, Myo18a, Il36b, Aif1, Cd79b, Pdcd1, Ube2k, Tagap, Ccr5, Vil1, Blvra,
Defb10, Defa3, Rab27a, Il10, Itgb6, Tmem255a, Pabpn1, Defb22, Ubd, Serpine1, Wfdc9, Ptpn11, Pik3ap1, Mrc1, Skp2, P2rx7, Ptgir, Gstcd, Slc7a5, Mir182, Ccr1, Smpdl3a, Fkbp5, Usp18, Il21,
Zdhhc12, Cdc42ep2, Il1f10, Mtor, Npy, Rpl30, Apobec1, Pglyrp4, Irf3, Umod, Lrsam1, Gata3, Cd226, Duox1, F2r, Ddx1, Fbh1, Emilin2, Armc5, Slc22a5, Ldoc1, Irgm1, Hnrnpa0, Hp, Rnase11,
Hspb1, Parp9, Mapk14, Foxp3, Crp, Cxcl9, Mavs, Tnf, Hyal1, Tnip1, Capn2, Trav8-1, Ccdc134, Pepd, Defb3, Hmgcs2, Cfp, Traf3ip3, Spag11a, Xpnpep1, Lias, A2m, Prkdc, Ccdc186, Kcnk13,
Cpt1a, Klrc3, Epha2, Grpr, Ywhae, Hspa1b, Slamf6, H2bc12, Defb43, Irf4, Gpx4, Tbk1, Usp10, Rnf31, Serpinb9f, Wfdc11, Tslp, Atg14, Cr2, Tgfb1, Trim13, Tgtp1, Klrb1, Ednrb, Cxcl1,
Gzma, C6, Gbp9, Ap1g1, Tril, Tut4, Cdc42ep4, Defb34, Mir193a, Ciita, Hcfc2, Tmem229b, F830016B08Rik, Defa2, Med1, Trim43a, Rasgrp1, Slco1b2, Ugt2a1, Pfpl, Pja2, Cebpb, Zdhhc9, Srr, Il27ra,
Fam20a, Oas1e, Gpr15lg, Dlec1, Kcnk6, Serpinb9h, Rnf170, Gapdhrt, Trim5, Macrod2, Ifi205, Ghsr, Ivl, Tnfsf4, Gpr146, Fam3a, Rb1cc1, Trim12c, Clu, Atg12, Pqbp1, Colec12, Tirap, Sin3a, Ifne,
Igf2, Ifi211, Selenos, Mir200b, Nod1, Cd209d, Dmbt1, Colec11, Bpi, Ceacam1, Trim55, Smc1a, Stxbp1, Ifitm7, Cfh, Ripk2, Ipo5, Nlrp4a, Gpx2, Tlr1, Serpinb9e, Gm25038, Sirt2, Akt1, Defa31,
Nfkbia, Sod2, Mirlet7a-1, Ifna1, Havcr2, Syk, Kpna6, Hcst, Cyp1a1, Chga, Gapdh, Fam118b, Marchf2, Pde4b, Resf1, Lyg1, Hamp, Tigit, Slfn8, Xcl1, Edn1, Lcn2, Ranbp2, Scnn1b, Foxk2,
Klre1, Itgax, Mir672, Cxcl10, Fzd5, Ifna11, Rnase6, Serinc3, Ralb, Wasl, Defb30, Adamts13, Pde4d, Trim17, C1s2, Leap2, Pbld2, Ercc6, Zfp809, Ednra, Ptgs2os, Tlr4, Pik3r1, Gfer, Cyp2e1,
Defb37, Raet1e, Bmp6, H2-Q7, Trim80, Prkd1, Ifit3b, Vsig4, App, Rfpl4, Nr1i2, G3bp1, Defb35, Clnk, Prkaa1, Col6a1, Slk, Emilin1, Ifi213, Mir26b, Trex1, Hpgds, Pikfyve, Mir202, Defa20,
Cubn, Tap1, Ppp1r11, Ppp3cb, Trav3-4, Krt6a, Rps19, Rab7b, Fadd, Zyx, Bnip3l, Kif16b, Calm2, Ltf, Mir103-1, Ccl25, Hspa5, Lbp, Scn7a, Pim2, Cfi, Polr3c, Mir181c, Rftn1, Il12b,
Nod2, Crk, Defa5, Traf2, Hspa8, Rps6kb1, Gzmk, Smurf1, Car5b, Eme1, Pla2g5, Ccl4, Ptger4, Notch1, Mbl2, Naip5, Cflar, Trim30c, Ly86, Gsta1, Trim30b, Mir140, Ubqln1, Tnfaip3, Il22ra1,
Wnt5a, Naaladl2, Mre11a, Slfn4, Dpp8, Efnb2, Ifit1bl2, Prdm1, Nop53, Mapk3, Cadm1, Ifit1, Rnase10, 9930111J21Rik1, Ankrd17, Apol11a, Lgals3, Rsad2, Oas1f, Pparg, Washc4, Bpifa5, Casp6, Atg5, Ppp2r3c,
Ifi206, Tnfrsf11a, Tyk2, 1810065E05Rik, Trim43c, Gm13275, Defb9, Ighe, Ly6e, Htra1, Mir199a-1, Gramd4, Yju2b, Il13, Dpp4, Klrb1a, Ephb2, Grn, Matr3, Plk5, Il33, Trim62, Fam120a, Cd8a, Isg15,
Usp44, Polr3f, Ptger2, Trafd1, Nlrc4, Cd300c2, Ankrd1, Prlr, Ppp1r14b, Rad50, Trim44, Rnf115, Ins2, Pcyox1l, Gsta2, Gsk3b, Tnnt2, Tlr13, Smarca5, Smpdl3b, Hif1a, Serpinb9c, Dab2ip, Ikbip, Mbl1,
Il25, Gata6, Ifitm1, Peli3, Krt1, Mirlet7i, H2-M3, Drd2, Oasl2, Elp6, Serpina3f, Defb28, Gbp2b, Prkca, Lsm14a, Cd55b, Sec61a1, Rnf216, Cul5, Dach1, Bdkrb1, Mir24-2, Vamp8, Klrc1, Atg16l1,
Otud5, Tmem126a, Irgm2, Usp50, Ptpn2, Ccl12, Gigyf2, Pou2af1, Stxbp4, Mmp8, Apob, Fasl, Nr2c2, Tmf1, Pycard, Rigi, Il17rc, Klrb1b, Myd88, Klrd1, Dao, Mirlet7b, Letmd1, Slpi, Xbp1,
Aurkb, Ccdc88b, Il27, Gpc3, Dnaja3, Tyrobp, Cfd, Mir27b, Gsdma3, Irf5, Slc10a2, Map3k14, Zdhhc18, Cst9, Cnot7, Fosl1, Oas1c, Ms4a1, Sh2d1b1, Atg9a, Ifi35, Penk, Serpinb9b, Tyro3, Ubl7,
Rheb, Cd300c, Saa3, Rab14, Kng2, Defb13, Atg7, Lypd8, Bnip3, Bcr, Trim31, Pik3c3, Zcchc3, Trim54, Gm22053, Lep, Ifna14, Nlrp9b, Fgl2, Bcl2l1, Kat5, Rag2, Bin1, Atf2, Masp2,
Slc11a1, Pxn, Ifit1bl1, Zfp697, Slc30a1, Oasl1, Eif4e2, Cdk6, Romo1, Nt5c3, Trp53, Il6, Lalba, Cd40, Pygl, Slc22a19, Irf1, Nlrp10, Pik3r6, Trav8d-1, Rictor, Serpina3n, Mirlet7a-2, Nlrc3, Lrg1,
Mfhas1, Tasl, Il23r, Rnf19b, Gli2, Cd47, Atad3a, H2bc21, Sting1, Ankhd1, Dhx33, Gm6377, Slc15a3, Rhoa, Trav8n-2, Actr3, Tgtp2, Trim65, Trim14, Cotl1, Defb42, Axl, Irak3, Ticam2, Trav5-1,
Nppb, Ppnr, Igtp, Reg3b, Il36a, Trem3, Cyp3a11, Mptx1, Mif, Gm11772, Fcgr4, Klra8, Mir146, Ap3b1, Rnf144a, Odc1, Gpm6a, Cd40lg, Rbm47, Crtam, Calhm6, Fgr, Nos2, Gsn, S100a14,
Tnfrsf1a, Mir125a, Hpgd, Usp15, B2m, Wdfy1, Gdi1, Mir30c-2, Trem2, Casp8, Ppp2ca, Il12a, Unc93b1, Gstm3, Fbxo9, Fga, Xrcc5, Ptgs2, Ppara, Map3k20, Chd7, Adar, Abhd17a, C4a, Polr3b,
Znrf1, Nras, Traf3, Tax1bp1, Bcl10, Cd86, Rpl39, Mptx2, Mir200c, Pglyrp3, Cd4, Serping1, C8b, Daxx, Ifna13, Mapkapk3, Ptprs, Mir381, Stat1, Pvr, C9, Gpr31b, Btk, Ufl1, Ctr9,
Mir494, Ch25h, Defb48, Isg20, Vnn1, Ywhab, Defb4, Mir7-1, Apcs, Muc4, Mir484, Mgst2, Gpam, Chmp3, Dpp9, Scarb1, Ccl21b, Ppm1e, Lcn10, H2bc22, Cd2ap, Rrp1b, Jund, Dcst1, Nploc4,
Klk7, Oxt, Gimap3, Stxbp2, Mir26a-1, Rela, B3galt5, Plaa, Becn1, Hpx, Nqo1, Ifih1, Reg4, Cd52, Pnliprp2, Rara, Mir433, Ifna7, Spn, Fap, Cebpg, Ikzf3, Lrrd1, Flnb, Ppp1r14bl,
Txk, Trem1, Mir181b-2, Gm13276, Nkg7, Mir126a, AI182371, Mir15a, Eprs1, Fcer1g, Trim43b, Palm3, Ifi209, Crebzf, Cited1, Bspry, Muc19, Dhx36, Ifna2, Zfp36, Hmgn2, Pla2g6, Elane, Ncf1, Ywhaz,
Zmynd11, Gm45837, Trim69, Gbp7, Mecp2, Smim30, Upk1b, Txnip, Il15, Cd300ld3, Mir342, C4b, Cldn2, Noct, Ear2, Ptger1, Defb36, Defb11, Notch2, Oas1a, Naip6, Rnase1, Zdhhc4, Rnase4, Nkx2-1,
Ppm1d, Snca, Casp3, Slc19a1, Hdac6, Defa24, Pik3cd, Pglyrp1, Clec1a, Plac8, Cldn1, Gsdmc2, Tarbp2, Cul1, Gusb, Hck, Ube2l6, Morc3, Gm4841, Cxcl5, Slamf8, Il18rap, Prmt5, Traf6, Uri1,
Ifi208, Ddit3, Cfb, Irak4, Defb33, Mir21a, Stox2, Mir19b-2, C5ar1, Anxa3, Rab13, Ccl7, Nos1, Dapk1, Ccl21a, Reg2, Usp38, H2bc27, Klrc2, Tlr2, Klk5, Mir19b-1, Huwe1, Defb20, Klf4,
Trim30d, Defa23, Rab12, Cyp27b1, Gnas, Adgrl2, Traf3ip1, Wfdc13, Sftpd, Mgst1, Wdfy4, Clec5a, Il18, Usp27x, Mir30b, Ereg, Gsdma, Scimp, Otop1, Frk, Rnf7, Trim26, Hyal2, Gm13283, Serpinb9,
Ddx60, Eef1g, Mir744, Mid2, Ly6a, Trim32, Mapkbp1, Sgms1, Cxcl14, Polr3a, Ripk3, Cactin, Stat5a, Rab7, Defa34, Sdhaf4, Nagk, Ccl6, Mir497, Slc22a21, Capg, Stxbp3, Xrcc6, Casr, Gbf1,
Ivns1abp, Cyba, Adam9, Adh5, Dhx58, Zg16, H2bc26, Aim2, Il4ra, Tcf3, Amy1, Ace, Ces1c, Ifitm3, Adh7, Fcnb, Cd300lb, Ifnl2, Pomc, Cx3cr1, Vim, Myo1f, Sarm1, Hdac4, Smpd1,
Slc12a2, Epo, Colec10, Snx3, N4bp3, Arid5a, Cdhr2, Star, Cct5, Pik3cb, Gbp10, Kcnj8, Smad3, Mir383, Stab1, Lgals4, Galp, Gbp5, Pcbp2, Rnasel, Gimap5, Ppt1, Appl1, Plscr2, Cfhr4,
Sqstm1, Mir30a, Il7r, Ndufaf4, Sh2d1b2, Defa21, Lacc1, Fcna, Lypd8l, Msr1, Mir26a-2, Prkcd, Ifnar1, Ang6, Epsti1, Lats1, Plekhm2, Saa1, Tnfrsf1b, Trim27, Ifnb1, Ptprc, Ren1, Hsp90aa1, Armh3,
Pgc, Appl2, Reg1, Triml2, Defb45, Pld3, Dusp10, Irak2, Ifngr2, Slc15a4, Hsp90b1, Mapk1, Defb21, Wfdc3, Btla, Mir107, Casp9, Ddx56, Ikbke, Heatr9, Mir598, Nfkb1, Ext1, Tkfc, Rab43,
Mir217, Hspd1, Ugt2a2, Ccl3, Ifnlr1, Ifna16, H2bc9, Hrg, Naip2, Mmp12, Trim75

Gene list: GOBP_RESPONSE_TO_BIOTIC_STIMULUS
response to biotic stimulus
Exact source: GO:0009607
